Organism: Homo sapiens
Source: miEAA, NPInter mature

microRNAs (48):
- hsa-miR-520a-5p
- hsa-miR-320b
- hsa-miR-335-3p
- hsa-miR-520d-5p
- hsa-miR-491-3p
- hsa-miR-320c
- hsa-miR-708-3p
- hsa-miR-532-3p
- hsa-miR-449a
- hsa-miR-520e-3p
- hsa-miR-4644
- hsa-miR-423-5p
- hsa-miR-302d-3p
- hsa-miR-302a-3p
- hsa-miR-296-3p
- hsa-miR-181b-3p
- hsa-miR-28-3p
- hsa-miR-485-3p
- hsa-miR-361-3p
- hsa-miR-373-3p
- hsa-miR-4458
- hsa-miR-6884-5p
- hsa-miR-4306
- hsa-miR-3139
- hsa-miR-302e
- hsa-miR-330-3p
- hsa-miR-302b-3p
- hsa-miR-372-3p
- hsa-miR-3184-3p
- hsa-miR-149-3p
- hsa-miR-760
- hsa-miR-29b-2-5p
- hsa-miR-449b-3p
- hsa-miR-519d-3p
- hsa-miR-665
- hsa-miR-185-3p
- hsa-miR-4429
- hsa-miR-6504-3p
- hsa-miR-520b-3p
- hsa-miR-140-3p
- hsa-miR-3064-3p
- hsa-miR-412-3p
- hsa-miR-34a-3p
- hsa-miR-520c-3p
- hsa-miR-217-5p
- hsa-miR-320d
- hsa-miR-29a-5p
- hsa-miR-34c-5p

microRNA set: ASPDH
